Transcription factor: ZNF446 (zinc finger protein 446)
Species: Homo sapiens
Database: ChEA3 tissue library, osteoblast
Content: genes co-expressed with the factor in samples of this tissue

Co-expressed genes (300):
USP19, FBXL14, IFT140, SCAP, SPIDR, ZNF517, RETREG2, NUMA1, PEX6, CDAN1, LRRC14, STAT2, KAT8, OBSL1, STK11, MAU2, PGS1, TIGD5, TM9SF1, SBNO2, TMEM115, PLXNB2, VILL, ANGPTL2, KIAA1614,
MTHFSD, GIGYF1, TMEM129, CNNM3, FRAT1, HR, TSNARE1, RP11-958N24.1, CYP27A1, WDR24, STAT5A, MIB2, KLF15, LEMD2, MKNK2, SKOR1, TMEM79, CUL9, EVC2, TMEM80, STAT3, LDB1, ARAP1, P4HTM, TSC2,
GLI3, EDA2R, FBXL8, MAP3K12, PPP1R3F, CYBC1, TCN2, MXRA8, WDR81, GAS1, ZFP41, BBC3, ZNF282, PLA2G6, THRA, WDR19, BCL2L11, B3GNT9, MAN1A1, SLC8B1, NINL, AP5B1, SBF1, MTA1, CROCCP2,
JUND, STAG3, PLEKHM2, TNS2, DNASE1L2, ABCD4, SGSM2, ZNF775, UNC93B1, IL10RB, XPC, PCED1A, TRIM8, ASAP3, ORAI3, NPHP3-ACAD11, PKD1P1, ABHD16A, HLA-E, RNF213, C14orf93, OGFOD2, UNKL, RAB11FIP3, AKT2,
PNPLA6, DYRK1B, SLC35E2B, COQ8B, FAM20A, ADAM17, MTHFR, MLLT6, STAT6, CCDC78, ANKRD16, RNF149, ZSWIM8, SLC27A3, LRIG3, SLC44A1, SLC26A6, ZFP36L1, FBXO31, OTUD1, KEAP1, SLC48A1, ZFTRAF1, TNFRSF1A, TNRC18,
CROCC, DNHD1, KIRREL1, UBA7, BOC, KHNYN, CCDC102A, NFATC4, EEF2, DCN, FBXO17, DNMT3A, MKRN1, IER5L, SLC16A5, NISCH, CTBP1, RGL1, RBCK1, CAPN10, TUBGCP6, ALG12, DENND2B, POLM, CLCN7,
FCSK, GPT, TMTC1, ZNF837, PACS2, JUNB, CRTC1, NAPRT, YPEL4, MXD4, FBF1, D2HGDH, HDAC7, RHOBTB3, ANAPC2, DPYD, CBX6, EML3, SSBP4, RP11-106M3.2, CYP2T1P, IQCE, BRF1, SPATA18, IL17RC,
LTBP4, IRF2BPL, KRABD3, TF, C1S, IRF2BP2, TSPAN4, LZTS2, BTBD2, TBC1D17, C19orf44, KLHL22, JMJD7-PLA2G4B, CHST2, SLC26A11, GABARAPL1, CYP39A1, AKR1C2, BBS1, NEK8, PLEKHH3, LRRC24, PER1, IGFBP4, ANKS3,
GBP2, METTL25B, SOX5, GTF2IRD1, PHKG1, MST1, PCMTD2, CTD-3092A11.1, SOCS3, STIM1, LENG9, ZBTB48, C1R, RECQL5, RNF123, CBX7, TBC1D8, SIX5, TYK2, SELENBP1, PLXNA1, RNF44, CTDSP2, IRF2BP1, ZNF740,
LAMB2, PHYKPL, GJD3, RSRP1, NR1H3, RP11-5A19.5, RBM15B, TMT1A, ZNF496, C2orf68, CH17-472G23.4, LPAR6, PRRT3, ABCA6, MRC2, CEBPB, CDIPT, SLC9A9, CSF1, NEIL1, DVL2, PKD1P6, PAPLN, RP11-574F21.3, WDR6,
SLC12A7, PLIN4, KIZ, YJU2B, TTC7A, ZBTB22, AKR1C3, HS6ST1P1, UCN, IER5, HEXD, PDXK, HPS4, CTC1, ANTXR2, SRGAP2, LPIN3, FRG1HP, AP000347.2, AVIL, BTN3A1, BCL6, EVA1C, ABCA7, FOXO3,
EXD3, SMARCC2, PIK3R1, NATD1, TMEM140, TMEM94, VMAC, ATG16L2, TBKBP1, MOB3C, PLEKHO2, MAN2B1, FAM110B, HSD17B1P1, RBL2, E4F1, SRPX, PBXIP1, IRF2, DGLUCY, CHKB-CPT1B, CPT1B, IDUA, DDX17, SCRIB
